# ICD10:I50

Organism: Homo sapiens
Source: DISEASES (Jensen lab), knowledge channel; confidence from 1 to 5

Genes annotated directly: confidence 5, MedlinePlus (10):
- ACVRL1 (activin A receptor like type 1)
- BMPR1B (bone morphogenetic protein receptor type 1B)
- BMPR2 (bone morphogenetic protein receptor type 2)
- CAV1 (caveolin 1)
- CBLN2 (cerebellin 2 precursor)
- EIF2AK4 (eukaryotic translation initiation factor 2 alpha kinase 4)
- ENG (endoglin)
- KCNA5 (potassium voltage-gated channel subfamily A member 5)
- KCNK3 (potassium two pore domain channel subfamily K member 3)
- SMAD9 (SMAD family member 9)
